microRNA set: telomeric G-quadruplex DNA binding (GO:0061849)
Species: Homo sapiens
Database: miEAA, GO Annotations indirect mature

microRNAs (75):
- hsa-miR-1252-5p
- hsa-miR-1277-5p
- hsa-miR-128-3p
- hsa-miR-1295b-3p
- hsa-miR-134-5p
- hsa-miR-144-3p
- hsa-miR-190a-3p
- hsa-miR-192-5p
- hsa-miR-193b-3p
- hsa-miR-215-5p
- hsa-miR-216a-3p
- hsa-miR-216b-5p
- hsa-miR-223-5p
- hsa-miR-224-5p
- hsa-miR-3118
- hsa-miR-3125
- hsa-miR-3149
- hsa-miR-3164
- hsa-miR-3173-3p
- hsa-miR-3185
- hsa-miR-329-3p
- hsa-miR-329-5p
- hsa-miR-33a-3p
- hsa-miR-3617-3p
- hsa-miR-362-3p
- hsa-miR-3622a-5p
- hsa-miR-3664-5p
- hsa-miR-3681-3p
- hsa-miR-3916
- hsa-miR-3928-3p
- hsa-miR-3941
- hsa-miR-410-3p
- hsa-miR-4310
- hsa-miR-4311
- hsa-miR-4423-3p
- hsa-miR-4464
- hsa-miR-4476
- hsa-miR-4501
- hsa-miR-4533
- hsa-miR-4709-3p
- hsa-miR-4717-3p
- hsa-miR-4748
- hsa-miR-4762-5p
- hsa-miR-4999-3p
- hsa-miR-5003-3p
- hsa-miR-500b-3p
- hsa-miR-5011-5p
- hsa-miR-5089-5p
- hsa-miR-511-3p
- hsa-miR-513c-5p
- hsa-miR-514b-5p
- hsa-miR-5197-3p
- hsa-miR-548e-5p
- hsa-miR-5582-5p
- hsa-miR-592
- hsa-miR-597-5p
- hsa-miR-603
- hsa-miR-6077
- hsa-miR-619-5p
- hsa-miR-6506-5p
- hsa-miR-6820-3p
- hsa-miR-6835-3p
- hsa-miR-6859-5p
- hsa-miR-6867-5p
- hsa-miR-6876-5p
- hsa-miR-6891-5p
- hsa-miR-6894-5p
- hsa-miR-7154-3p
- hsa-miR-7157-5p
- hsa-miR-765
- hsa-miR-766-5p
- hsa-miR-7847-3p
- hsa-miR-8066
- hsa-miR-8068
- hsa-miR-8485
